transferase activity
Nakaseomyces glabratus CBS 138, Gene Ontology annotations

Catalysis of the transfer of a group, e.g. a methyl group, glycosyl group, acyl group, phosphorus-containing, or other groups, from one compound (generally regarded as the donor) to another compound (generally regarded as the acceptor). Transferase is the systematic name for any enzyme of EC class 2.

Identifier: GO:0016740
Parent terms: is a catalytic activity
Child terms with annotated genes: transferase activity, transferring one-carbon groups (47); acyltransferase activity (88); glycosyltransferase activity (70); transferase activity, transferring alkyl or aryl (other than methyl) groups (22); transferase activity, transferring nitrogenous groups (9); transferase activity, transferring phosphorus-containing groups (203); transferase activity, transferring sulphur-containing groups (5); glucanosyltransferase activity (2)
Aspect: molecular function
Further genes annotated only to more specific terms: 442
Evidence codes: IEA electronic annotation

Genes annotated directly: enables, IEA (10):
RML2 CAGL0I07469g CAGL0K01529g CAGL0G05071g CAGL0D00528g CAGL0C01243g CAGL0K11066g CAGL0M08448g CAGL0J04136g HEM1
